Organism: Rattus norvegicus
Source: Gene Ontology annotations
Aspect: biological process
Evidence codes: ISO sequence orthology

Genes annotated directly (3):
- Cd33 (CD33 molecule): involved in, ISO
- Fn1 (fibronectin 1): involved in, ISO
- Lilrb4 (leukocyte immunoglobulin like receptor B4): involved in, ISO

GO term: negative regulation of monocyte activation
Any process that stops, prevents or reduces the frequency, rate or extent of monocyte activation.
Identifier: GO:0150102
Synonyms: repression of monocyte activation
Parent terms: is a negative regulation of leukocyte activation
Regulates: negatively regulates monocyte activation
